Organism: Mus musculus
Source: CellMarker 2.0
Tissue: Undefined
Condition: Undefined

Marker genes (1):
- Alb (albumin): experiment (PMID 33981032)

Cell type: Hepatocyte, Undefined, Undefined
Cell Ontology: CL:0000182
Papers: Cross-tissue organization of the fibroblast lineage. Nature 2021 (PMID 33981032)
